# LRIG2

Organism: Homo sapiens
Source: miEAA, NPInter mature

microRNAs (52):
hsa-miR-4303, hsa-miR-19a-3p, hsa-miR-340-3p, hsa-miR-544a, hsa-miR-4282, hsa-miR-1276, hsa-miR-19b-1-5p, hsa-miR-4288, hsa-miR-346, hsa-miR-1250-5p, hsa-miR-2114-3p, hsa-miR-744-3p, hsa-miR-4458, hsa-miR-583, hsa-miR-105-3p, hsa-miR-141-3p, hsa-miR-527, hsa-miR-544b, hsa-miR-1913, hsa-miR-1294, hsa-miR-196b-3p, hsa-miR-623, hsa-miR-216b-5p, hsa-miR-642a-5p, hsa-miR-628-3p,
hsa-miR-627-5p, hsa-miR-593-3p, hsa-miR-98-5p, hsa-miR-1915-3p, hsa-miR-196a-3p, hsa-miR-324-3p, hsa-miR-499a-3p, hsa-miR-4256, hsa-miR-4500, hsa-miR-633, hsa-miR-518a-3p, hsa-miR-876-3p, hsa-miR-6835-3p, hsa-miR-202-3p, hsa-miR-573, hsa-miR-1264, hsa-miR-10b-3p, hsa-miR-1224-3p, hsa-miR-556-3p, hsa-miR-488-3p, hsa-miR-660-5p, hsa-miR-367-3p, hsa-miR-18a-3p, hsa-miR-548p, hsa-miR-146a-3p,
hsa-miR-1912-3p, hsa-miR-675-3p
